DNA nuclease activity
Caenorhabditis elegans, Gene Ontology annotations

Catalysis of the cleavage of ester linkages within deoxyribonucleic acid.

Identifier: GO:0004536
Synonyms: deoxyribonuclease activity
Parent terms: is a nuclease activity; is a catalytic activity, acting on DNA
Child terms with annotated genes: DNA endonuclease activity (24); DNA exonuclease activity (14)
Aspect: molecular function
Evidence codes: IDA direct assay

Genes annotated directly (2):
- crn-4 (3'-5' exonuclease crn-4): enables, IDA PMID:20660080
- crn-2 (Deoxyribonuclease TATDN1): enables, IDA PMID:12718884

Further genes annotated to more specific terms (31):
- pms-2 (Mismatch repair endonuclease PMS2)
- crn-6 (Cell death-related nuclease 6)
- apn-1 (Apurinic-apyrimidinic endonuclease)
- gen-1 (GEN1 Holliday junction resolvase homolog)
- fan-1 (Fanconi-associated nuclease;Fanconi-associated nuclease 1 homolog)
- dna-2 (DNA replication ATP-dependent helicase/nuclease DNA2)
- exo-3 (DNA-(apurinic or apyrimidinic site) endonuclease;exodeoxyribonuclease III)
- Y57A10A.13 (3'-5' exonuclease domain-containing protein)
- mut-7 (Exonuclease mut-7)
- crn-1 (Flap endonuclease 1)
- polg-1 (DNA-directed DNA polymerase)
- lem-3 (Ankyrin repeat and LEM domain-containing protein 1 homolog)
- ZK1098.3 (uncharacterized protein)
- mre-11 (Double-strand break repair protein mre-11)
- nuc-1 (Deoxyribonuclease-2)
- slx-1 (Structure-specific endonuclease subunit SLX1 homolog)
- C27H6.9 (Mitochondrial genome maintenance exonuclease 1)
- xpf-1 (DNA repair endonuclease XPF)
- nth-1 (Endonuclease III homolog)
- mus-81 (Crossover junction endonuclease MUS81)
- dcr-1 (Death-promoting deoxyribonuclease)
- pold-1 (DNA polymerase delta catalytic subunit)
- eme-1 (Crossover junction endonuclease MUS81;ERCC4 domain-containing protein)
- mlh-1 (DNA mismatch repair protein S5 domain-containing protein)
- mrt-2 (Cell cycle checkpoint protein RAD1 homolog mrt-2)
- cps-6 (Endonuclease G, mitochondrial)
- mrt-1 (5' exonuclease Apollo)
- pole-1 (DNA polymerase epsilon catalytic subunit)
- W02F12.4 (Exonuclease domain-containing protein)
- crn-7 (Cell-death-related nuclease 7)
- exo-1 (Exonuclease 1)
